# ZFP41 (ZFP41 zinc finger protein)

Organism: Homo sapiens
Source: ChEA3 tissue library, ovary
Content: genes co-expressed with the factor in samples of this tissue

Co-expressed genes (300):
RP11-588L15.1, CDC42BPG, RP11-478C6.2, ANKRD19P, CTC-512J12.7, ALG1L12P, RP11-108M12.2, RAC1P5, AJ239321.3, MTND3P12, MTND6P32, HIGD1AP9, RP11-707O23.5, RP11-109M19.4, RP11-525E9.1, RP11-260A9.1, OR7E13P, UBE2L2, RP11-1H15.1, ATP5F1AP4, AC093166.3, AC133965.1, RP11-39E3.5, PIN4P1, RP11-810F22.1,
LYPLA2P3, MYBPC2, AC019185.2, AC003002.4, TRBV24-1, RP11-301M17.1, GCNT7, ADAM20P1, RHEBP1, RP11-288H12.3, TRAV24, KIF28P, ZNF541, RP11-397P13.6, RP3-511B24.5, ENTREP2, C3orf49, CHRM4, USP9YP3, HMGXB4, OR7A19P, AP000889.1, CTD-2555K7.3, RP11-157K17.5, PPM1AP1,
RP11-259P15.4, OR52E4, TRBV16, FFAR1, SRMP2, MPPED2, WASH4P, TRBV5-7, CIMAP1A, TRIM26BP, CYP4F62P, PRSS27, FUZ, PVRIG2P, ICAM2, H3P26, URAHP, RP11-758M4.3, RP11-12A20.6, RP11-752P2.1, ARMH4, USP41P, MYF6, FAM218A, SLC52A1,
RP11-298A10.1, ZNF670, SPDYE21, TMEM81, NAGK, KRT8P50, RP11-341D18.6, RP11-468H14.1, DYNC1I2P1, XXBAC-B562F10.11, IRF4, CTD-2301A4.3, CPEB4, RAB17, GAPDHP21, PCDHGA8, DUS2, ITGA2B, IGKV1OR9-2, AC008155.1, ZNF454, AC006262.11, UBE2CP1, DLEU7, RP11-133N21.7,
RP3-425P12.4, KDM6B, HLA-F, MAPKBP1, RP11-712B9.6, TRBV15, APELA, AZU1, ARGFXP2, USP21, CIRSR, RP11-322E11.1, ADAM33, ZNF833P, RP5-890O15.3, AL360294.1, RP11-144O23.8, LYAR, AC011530.4, RP11-466F5.6, MECP2, POLR2A, PNMA3, DND1, CDV3P1,
RP13-585F24.1, NSUN5P1, RPS10P2, CSTF1, ELL3, DASS-23B5.1, KLHL32, NSUN2, SLC67A1-AS, RPS18P9, RP11-1236K1.8, TXLNA, CCDC186, RCC2P4, RP1-102G20.2, GBP6, RP13-580B18.2, PROX2, SLC35E2A, TAS2R46, OR7E128P, KHNYN, TANGO2, ZXDC, GBF1,
STAG3L3, ZNF365, ATP7B, UBE2V1P1, DRC10, CSPG4P13, TIGD5, ZNF696, FMO5, FOXH1, SAXO5, RPL18AP7, EVC, KRT8P46, IGFL3, ZDHHC1, RP11-172F4.2, REP15, PCDH1, MYOZ1, ZNF589, PPP1R12B, POPDC1, FAM90A20, RP11-351I21.6,
COL16A1, SFXN2, ALS2CL, EGFEM1P, RP11-1148O4.1, EIF4BP7, RTEL1, RP11-228M15.1, ZNF512B, TDRD12, CDRT15P1, RP9P, SHROOM4, RP11-72B4.2, TEAD3, LIMS2, RP11-4K3__A.3, C2orf92, RP11-23E10.4, KCTD7, SPDYE3, ITPK1, FAM193B, SCN4A, CDC42P1,
PIBF1, KRTAP9-6, PLA2G4E, CHSY1, RPS26P15, LENG1, IFT43, RPL31P20, CACNB2, UGT2A1, PHF2, ARHGEF34P, TSPAN33, MTND4P12, CHKB-CPT1B, CSNK1E, RP11-129B9.2, PXMP4, CHD9, LA16C-60H5.7, JRK, RP11-815J4.7, ADAMTS14, ADAMTS5, TBC1D25,
ZNF34, RP11-346E8.1, HSPA8P15, MKS1, PWP1, PHB1P15, AKR1E2, LRP4, TRBV7-4, RP5-966M1.7, CTD-2146O16.1, ZNF799, KRT17P1, FAM197Y7, ANKRD18EP, UGT8, EPOR, CDIN1, KCNJ5-AS1, SLC9A7P1, PCBP4, CTAGE15, CLTCL1, HNRNPA1P49, BCS1L,
VASH2, CIMAP2, ABT1P1, RP11-565P22.6, ZCCHC24, TMEM91, PLD2, HOXC5, MED25, PLAGL1, ATP8A2P2, DCAF5, ADAMTS2, GYPA, YWHAZP4, RASL10A, RP3-472M2.2, PTPN2P2, GLI4, LRRTM4, NBPF15, MLANA, CTBP2P8, YRDCP2, GEMIN4,
KRT8P39, DBF4B, ZNF48, GPATCH2L, CYREN, BBS1, PIGL, PEX16, AC005752.10, FAM131B, TRAPPC9, PRR27, KIAA0825, EIF2B4, TP63, RP4-728D4.3, SOX12, POMGNT1, AC004945.1, RBM38, PNPLA1, ANGEL1, ZFP82, RP11-271K11.5, AP006285.1
